GO term: regulation of ventricular cardiac muscle cell membrane depolarization
Species: Rattus norvegicus
Database: Gene Ontology annotations
Description: Any process that modulates the establishment or extent of a membrane potential in the depolarizing direction away from the resting potential in a ventricular cardiomyocyte.
Identifier: GO:0060373
Synonyms: regulation of ventricular cardiomyocyte membrane depolarization
Parent terms: is a regulation of membrane depolarization
Aspect: biological process
Evidence codes: IEA electronic annotation; ISO sequence orthology; ISS sequence or structural similarity

Genes annotated directly (7):
- Cav3 (caveolin 3): involved in, IEA; ISO
- Gja1 (gap junction protein, alpha 1): acts upstream of or within, ISO
- Gja5 (gap junction protein, alpha 5): acts upstream of, ISO | acts upstream of or within, ISO
- Gpd1l (glycerol-3-phosphate dehydrogenase 1 like): involved in, ISO
- Scn3b (sodium voltage-gated channel beta subunit 3): involved in, IEA; ISO
- Scn5a (sodium voltage-gated channel alpha subunit 5): involved in, ISS; ISO
- Smad7 (SMAD family member 7): involved in, ISO
